Organism: Rattus norvegicus
Source: Reactome, Enrichment Map gene sets
Note: members projected from human orthologs

Genes (13):
Coq2, Coq3, Coq4, Coq5, Coq6, Coq7, Coq8a, Coq8b, Coq9, Hpdl, Pdss1, Pdss2, Stard7

Pathway: Ubiquinol biosynthesis
Identifier: R-RNO-2142789.1
